GO term: negative regulation of response to oxidative stress
Species: Bos taurus
Database: Gene Ontology annotations
Description: Any process that stops, prevents or reduces the frequency, rate or extent of response to oxidative stress.
Identifier: GO:1902883
Synonyms: down regulation of response to oxidative stress; down-regulation of response to oxidative stress; downregulation of response to oxidative stress
Parent terms: is a negative regulation of response to stimulus; is a regulation of response to oxidative stress
Regulates: negatively regulates response to oxidative stress
Aspect: biological process
Evidence codes: IEA electronic annotation

Genes annotated directly (2):
- USP25 (ubiquitin specific peptidase 25): involved in, IEA
- GGT7 (gamma-glutamyltransferase 7): involved in, IEA
